abnormality of phenylalanine metabolism
Homo sapiens, Harmonizome dataset HPO Gene-Disease Associations

An abnormality of L-phenylalanine metabolic process. (Human Phenotype Ontology, HP_0010893)

Link: http://compbio.charite.de/hpoweb/showterm?id=HP:0010893
Set type: phenotype
Association: gene-phenotype associations by mapping disease genes to disease phenotypes
Measurement: association by data aggregation

Genes (7):
- PTS (6-pyruvoyltetrahydropterin synthase)
- SPR (sepiapterin reductase)
- FTCD (formimidoyltransferase cyclodeaminase)
- PAH (phenylalanine hydroxylase)
- QDPR (quinoid dihydropteridine reductase)
- GCH1 (GTP cyclohydrolase 1)
- PCBD1 (pterin-4 alpha-carbinolamine dehydratase 1)
